Organism: Homo sapiens
Source: Enrichr library huMAP
Set type: proteins that physically interact with the named protein or belong to its complex
Resource: http://proteincomplexes.org/

Genes (16):
- ACTR6 (actin related protein 6)
- ZNHIT1 (zinc finger HIT-type containing 1)
- TRRAP (transformation/transcription domain associated protein)
- VPS72 (vacuolar protein sorting 72 homolog)
- EPC1 (enhancer of polycomb 1)
- MBTD1 (mbt domain containing 1)
- JAZF1 (JAZF zinc finger 1)
- KAT5 (lysine acetyltransferase 5)
- EP400 (E1A binding protein p400)
- DMAP1 (DNA methyltransferase 1 associated protein 1)
- MORF4L2 (mortality factor 4 like 2)
- MORF4L1 (mortality factor 4 like 1)
- MEAF6 (MYST/Esa1 associated factor 6)
- EPC2 (enhancer of polycomb 2)
- BRD8 (bromodomain containing 8)
- YEATS4 (YEATS domain containing 4)

Gene set: MRGBP
